Disease: carnitine-acylcarnitine translocase deficiency
Species: Mus musculus
Database: Alliance of Genome Resources disease annotations
Description: A lipid metabolism disorder characterized by impaired long-chain fatty acid ozidation resulting in fasting-induced hypoketotic hypoglycemia, hyperammonemia, elevated creatine kinase and transaminases, dicarboxylic aciduria, very low free carnitine and abnormal acylcarnitine profile with marked elevation of the long-chain acylcarnitines that has material basis in homozygous or compound heterozygous mutation in the SLC25A20 gene on chromosome 3p21.31.
Identifier: DOID:0111585
Synonyms: CACTD; CACT Deficiency; Carnitine-Acylcarnitine Carrier Deficiency; SLC25A20-RELATED CONDITION
Parent terms: is a autosomal recessive disease; is a lipid metabolism disorder
Evidence codes: IEA electronic annotation

Associated genes (1):
- Slc25a20 (solute carrier family 25 (mitochondrial carnitine/acylcarnitine translocase), member 20): implicated via orthology, IEA based on SLC25A20 (Hsa)
